Phenotype: Palilalia
Species: Homo sapiens
Database: Human Phenotype Ontology gene annotations
Description: Palilalia is the involuntary repetition of one's own phrases, words, or syllables 2 or more times in a row. Typically, palilalic utterances decrease in volume with the increasing number of repetitions. Sometimes, the repetitions are also uttered with an accelerating speed.
Identifier: HP:0031814
Parent terms: is a Involuntary vocalization

Genes with this phenotype in their diseases (3):
- XPR1 (xenotropic and polytropic retrovirus receptor 1): basal ganglia calcification, idiopathic, 6 (OMIM:616413)
- PANK2 (pantothenate kinase 2): pantothenate kinase-associated neurodegeneration (OMIM:234200)
- MAPT (microtubule associated protein tau): Progressive supranuclear palsy-pure akinesia with gait freezing syndrome (ORPHA:240094, frequent)
